# cellular response to interleukin-12

Organism: Macaca mulatta
Source: Gene Ontology annotations
Aspect: biological process
Evidence codes: IEA electronic annotation

Any process that results in a change in state or activity of a cell (in terms of movement, secretion, enzyme production, gene expression, etc.) as a result of an interleukin-12 stimulus.

Genes annotated directly (1):
- CD47 (CD47 molecule): involved in, IEA

Further genes annotated to more specific terms (8):
IL12A, IL12B, IL12RB1, IL12RB2, JAK2, PLCB1, STAT4, TYK2

Identifier: GO:0071349
Synonyms: cellular response to IL-12
Parent terms: is a response to interleukin-12; is a cellular response to cytokine stimulus
Child terms with annotated genes: interleukin-12-mediated signaling pathway (8)
